geranylgeranyltransferase-III complex
Saccharomyces cerevisiae S288C, Gene Ontology annotations

A protein-containing complex that catalyzes the transfer of a geranyl-geranyl group from geranylgeranyl pyrophosphate to a mono-farnsylated substrate. In humans, the complex is comprised of a prenyltransferase alpha subunit, PTAR1 and beta subunit, RabGGTB, while in budding yeast the prenyltransferase complex contains Ecm9p, the alpha subunit and Bet2p, the beta subunit.

Identifier: GO:0170069
Synonyms: geranylgeranyltransferase type 3 complex; geranylgeranyltransferase type-3 complex; GGT3; GGTase-3 complex; GGTase-III complex; GGTase3 complex
Parent terms: is a transferase complex; part of cytosol
Aspect: cellular component
Evidence codes: IDA direct assay; IPI physical interaction

Genes annotated directly (2):
- ECM9 (Ecm9p): part of, IDA PMID:40049413; IPI PMID:40049413
- BET2 (Rab geranylgeranyltransferase BET2): part of, IDA PMID:40049413; IPI PMID:40049413
